Compound: Kinome_2813
Species: Homo sapiens
Database: DSigDB
Evidence: kinase inhibitor profiling, Roche panel

Targets (4):
- BLK (BLK proto-oncogene, Src family tyrosine kinase): Ki 12.5893 nM
- SRC (SRC proto-oncogene, non-receptor tyrosine kinase): Ki 7.94328 nM
- FLT1 (fms related receptor tyrosine kinase 1): Ki 12.5893 nM
- FYN (FYN proto-oncogene, Src family tyrosine kinase): Ki 1.99526 nM
